Organism: Rattus norvegicus
Source: Gene Ontology annotations
Aspect: cellular component
Evidence codes: ISO sequence orthology

Genes annotated directly (1):
- Serpina5 (serpin family A member 5): part of, ISO

GO term: protein C inhibitor-PLAU complex
A heterodimeric protein complex that contains protein C inhibitor (SERPINA5) and urokinase-type plasminogen activator (PLAU); formation of the complex inhibits the serine protease activity of urokinase-type plasminogen activator.
Identifier: GO:0036027
Synonyms: PCI-PLAU complex; plasma serine protease inhibitor-PLAU complex; protein C inhibitor-U-plasminogen activator complex; protein C inhibitor-uPA complex; protein C inhibitor-urokinase-type plasminogen activator complex; serpin A5-PLAU complex
Parent terms: is a serine protease inhibitor complex
